Organism: Danio rerio
Source: FishEnrichr library GO Biological Process 2018
Set type: genes annotated to a Gene Ontology biological process

Genes (51):
amer1, amer2, ankrd6a, ankrd6b, apc, apc2, axin1, caprin2, ccr7, chico, dab2, dkk1a, dkk1b, dkk2, dkk3a, dkk3b, dmxl2, fam53b, frmd8, frzb, fto, gbx1, hs2st1a, kctd15a, kctd15b,
LOC101884738, lypd6, notum1a, notum1b, notum2, nphp4, psen1, ptk7a, rnf14, rspo1, rspo2, rspo3, sfrp1a, sfrp1b, sfrp2, sfrp5, szl, tle2b, tle2c, tmem88b, tnksa, tpbg1b, ugdh, wnt11, wnt8a,
znrf3

Set: regulation of canonical Wnt signaling pathway (GO:0060828)
